GO term: sodium ion binding
Species: Pseudomonas aeruginosa PAO1
Database: Gene Ontology annotations
Description: Binding to a sodium ion (Na+).
Identifier: GO:0031402
Synonyms: Na+ ion binding
Parent terms: is a alkali metal ion binding
Aspect: molecular function
Evidence codes: IEA electronic annotation

Genes annotated directly (1):
- putP (sodium/proline symporter PutP): enables, IEA
